# response to reactive oxygen species

Organism: Homo sapiens
Source: Harmonizome dataset GO Biological Process Annotations 2023
Set type: biological process
Association: gene-biological process associations from curated gene annotations
Measurement: association by literature curation

Any process that results in a change in state or activity of a cell or an organism (in terms of movement, secretion, enzyme production, gene expression, etc.) as a result of a reactive oxygen species stimulus. Reactive oxygen species include singlet oxygen, superoxide, and oxygen free radicals. (Gene Ontology, GO_0000302)

Genes (67):
- PDK2 (pyruvate dehydrogenase kinase 2)
- MAPK9 (mitogen-activated protein kinase 9)
- PEX14 (peroxisomal biogenesis factor 14)
- MPV17L2 (MPV17 mitochondrial inner membrane protein like 2)
- PEX12 (peroxisomal biogenesis factor 12)
- ERCC6L2 (ERCC excision repair 6 like 2)
- STK26 (serine/threonine kinase 26)
- PEX13 (peroxisomal biogenesis factor 13)
- PKD2 (polycystin 2, transient receptor potential cation channel)
- RPS3 (ribosomal protein S3)
- HMOX1 (heme oxygenase 1)
- COA8 (cytochrome c oxidase assembly factor 8)
- SIRT1 (sirtuin 1)
- PTPRN (protein tyrosine phosphatase receptor type N)
- PJVK (pejvakin)
- HBB (hemoglobin subunit beta)
- MAPK3 (mitogen-activated protein kinase 3)
- HYAL1 (hyaluronidase 1)
- MMP9 (matrix metallopeptidase 9)
- CAT (catalase)
- PDGFRA (platelet derived growth factor receptor alpha)
- ROMO1 (reactive oxygen species modulator 1)
- CAMKK2 (calcium/calmodulin dependent protein kinase kinase 2)
- HP (haptoglobin)
- MT3 (metallothionein 3)
- PRDX5 (peroxiredoxin 5)
- SOD1 (superoxide dismutase 1)
- MAPK8 (mitogen-activated protein kinase 8)
- SQSTM1 (sequestosome 1)
- STK24 (serine/threonine kinase 24)
- S100A7 (S100 calcium binding protein A7)
- PEX5 (peroxisomal biogenesis factor 5)
- PEX2 (peroxisomal biogenesis factor 2)
- MPV17 (mitochondrial inner membrane protein MPV17)
- HBA1 (hemoglobin subunit alpha 1)
- PXN (paxillin)
- GLRX2 (glutaredoxin 2)
- AGAP3 (ArfGAP with GTPase domain, ankyrin repeat and PH domain 3)
- CRYGD (crystallin gamma D)
- MPV17L (MPV17 mitochondrial inner membrane protein like)
- JUN (Jun proto-oncogene, AP-1 transcription factor subunit)
- HIF1A (hypoxia inducible factor 1 subunit alpha)
- FOS (Fos proto-oncogene, AP-1 transcription factor subunit)
- TPM1 (tropomyosin 1)
- STK25 (serine/threonine kinase 25)
- MAPK1 (mitogen-activated protein kinase 1)
- GPX1 (glutathione peroxidase 1)
- CHUK (component of inhibitor of nuclear factor kappa B kinase complex)
- TXNRD2 (thioredoxin reductase 2)
- FER (FER tyrosine kinase)
- GSTP1 (glutathione S-transferase pi 1)
- MAPT (microtubule associated protein tau)
- FYN (FYN proto-oncogene, Src family tyrosine kinase)
- RLIG1 (RNA 5'-phosphate and 3'-OH ligase 1)
- ADAM9 (ADAM metallopeptidase domain 9)
- AKT1 (AKT serine/threonine kinase 1)
- EGFR (epidermal growth factor receptor)
- ATM (ATM serine/threonine kinase)
- PEX10 (peroxisomal biogenesis factor 10)
- APOE (apolipoprotein E)
- PLK3 (polo like kinase 3)
- HYAL2 (hyaluronidase 2)
- NCF1 (neutrophil cytosolic factor 1)
- PRDX3 (peroxiredoxin 3)
- APOD (apolipoprotein D)
- PTPRK (protein tyrosine phosphatase receptor type K)
- UCP1 (uncoupling protein 1)

Link: http://amigo.geneontology.org/amigo/term/GO_0000302
